Organism: Xenopus laevis
Source: Alliance of Genome Resources disease annotations
Evidence codes: IEA electronic annotation

Associated genes (1):
- opn1lw.L (opsin 1 (cone pigments), long-wave-sensitive L homeolog): implicated via orthology, IEA based on OPN1LW (Hsa)

Disease: blue cone monochromacy
An achromatopsia that is characterized by severely impaired color discrimination, low visual acuity, nystagmus, photophobia due to the absence of functional long wavelength-sensitive and medium wavelength-sensitive cones in the retina and has material basis in alteration in the red (OPN1LW) and green (OPN1MW) visual pigment gene cluster on chromosome Xq28 or in the locus control region for the red and green pigment genes, located adjacent to and 5-prime of the pigment gene cluster.
Identifier: DOID:0050679
Synonyms: BCM; blue cone monochromatism; color blindness blue mono cone monochromatic type; CONE MONOCHROMATISM
Parent terms: is a X-linked recessive disease; is a achromatopsia
